# SP4 (Sp4 transcription factor)

Organism: Homo sapiens
Source: TransmiR v3, ChIP-seq

Level 1: binding at a predicted promoter (22):
- hsa-mir-10396a
- hsa-mir-12119
- hsa-mir-12136
- hsa-mir-146b
- hsa-mir-26b
- hsa-mir-3180-1
- hsa-mir-3180-2
- hsa-mir-3180-3
- hsa-mir-339
- hsa-mir-3648-2
- hsa-mir-3928
- hsa-mir-5087
- hsa-mir-5088
- hsa-mir-564
- hsa-mir-640
- hsa-mir-6511a-2
- hsa-mir-6752
- hsa-mir-6770-2
- hsa-mir-6796
- hsa-mir-6798
- hsa-mir-6883
- hsa-mir-7-3

Level 2: binding at a promoter supported by high-throughput data (43):
hsa-mir-1278 hsa-mir-140 hsa-mir-186 hsa-mir-1909 hsa-mir-22 hsa-mir-3132 hsa-mir-3146 hsa-mir-3192 hsa-mir-3199-2 hsa-mir-320b-2 hsa-mir-324 hsa-mir-3691 hsa-mir-3909 hsa-mir-3940 hsa-mir-3942 hsa-mir-4263 hsa-mir-4461 hsa-mir-4485 hsa-mir-4651 hsa-mir-4748 hsa-mir-4786 hsa-mir-5001 hsa-mir-5089 hsa-mir-548aw hsa-mir-5682
hsa-mir-5695 hsa-mir-5697 hsa-mir-588 hsa-mir-600 hsa-mir-638 hsa-mir-6511a-1 hsa-mir-6759 hsa-mir-6770-1 hsa-mir-6770-3 hsa-mir-6793 hsa-mir-6819 hsa-mir-6827 hsa-mir-6836 hsa-mir-6851 hsa-mir-6878 hsa-mir-7109 hsa-mir-769 hsa-mir-8086
